xenobiotic export from cell
Candidozyma auris, Gene Ontology annotations

The directed movement of a xenobiotic from a cell, into the extracellular region. A xenobiotic is a compound foreign to the organism exposed to it. It may be synthesized by another organism (like ampicilin) or it can be a synthetic chemical.

Identifier: GO:0046618
Parent terms: is a xenobiotic transport; is a transmembrane transport; is a export from cell
Child terms with annotated genes: xenobiotic detoxification by transmembrane export across the plasma membrane (9)
Aspect: biological process
Evidence codes: IMP mutant phenotype

Genes annotated directly (1):
- RPN4 (stress-regulated transcription factor): acts upstream of or within, IMP PMID:38014938

Further genes annotated to more specific terms (9):
- B9J08_002187
- B9J08_003871
- B9J08_004118
- B9J08_004473
- B9J08_004944
- CDR1 (ATP-binding cassette multidrug transporter)
- CDR2
- CDR4
- MDR1 (Mdr1p)
